Organism: Xenopus laevis
Source: Gene Ontology annotations
Aspect: molecular function
Evidence codes: ISS sequence or structural similarity

Genes annotated directly (1):
- aifm2.S (AIF family member 2 S homeolog): enables, ISS (has input phylloquinone; has output phyllohydroquinone); ISS (has input menatetrenone; has output CHEBI:193091)

Further genes annotated to more specific terms (13):
- ndufs2.L (NADH:ubiquinone oxidoreductase core subunit S2 L homeolog)
- ndufs2.S (NADH:ubiquinone oxidoreductase core subunit S2 S homeolog)
- ndufs3.L (NADH:ubiquinone oxidoreductase core subunit S3 L homeolog)
- ndufs3.S (NADH:ubiquinone oxidoreductase core subunit S3 S homeolog)
- ndufs1.L (NADH:ubiquinone oxidoreductase core subunit S1 L homeolog)
- ndufs7.S (NADH:ubiquinone oxidoreductase core subunit S7 S homeolog)
- ndufs8.L (NADH:ubiquinone oxidoreductase core subunit S8 L homeolog)
- cryz.L (crystallin zeta L homeolog)
- ndufv2.L (NADH:ubiquinone oxidoreductase core subunit V2 L homeolog)
- ndufs7.L (NADH:ubiquinone oxidoreductase core subunit S7 L homeolog)
- ndufs1.S (NADH:ubiquinone oxidoreductase core subunit S1 S homeolog)
- ndufv1.L (NADH:ubiquinone oxidoreductase core subunit V1 L homeolog)
- nqo1.L (NAD(P)H dehydrogenase, quinone 1 L homeolog)

GO term: oxidoreductase activity, acting on NAD(P)H, quinone or similar compound as acceptor
Catalysis of an oxidation-reduction (redox) reaction in which NADH or NADPH acts as a hydrogen or electron donor and reduces a quinone or a similar acceptor molecule.
Identifier: GO:0016655
Parent terms: is a oxidoreductase activity, acting on NAD(P)H
Child terms with annotated genes: NAD(P)H dehydrogenase (quinone) activity (1); quinone reductase (NADPH) activity (1); NADH dehydrogenase (ubiquinone) activity (11)
